# HIST2H3A

Organism: Homo sapiens
Source: miEAA, NPInter mature

microRNAs (14):
hsa-miR-15b-5p, hsa-miR-186-3p, hsa-miR-1915-3p, hsa-miR-193b-3p, hsa-miR-194-5p, hsa-miR-27b-3p, hsa-miR-320b, hsa-miR-324-3p, hsa-miR-361-3p, hsa-miR-455-3p, hsa-miR-615-3p, hsa-miR-652-3p, hsa-miR-769-3p, hsa-miR-93-3p
